GO term: translation release factor activity, codon specific
Species: Caenorhabditis elegans
Database: Gene Ontology annotations
Description: A translation release factor that is specific for one or more particular termination codons; acts at the ribosomal A-site and require polypeptidyl-tRNA at the P-site.
Identifier: GO:0016149
Parent terms: is a translation release factor activity
Aspect: molecular function
Evidence codes: IBA biological aspect of ancestor

Genes annotated directly (1):
- erfa-1 (Eukaryotic peptide chain release factor subunit 1): enables, IBA
